NR2F6 (nuclear receptor subfamily 2 group F member 6)
Homo sapiens, ChEA3 tissue library, osteoblast

Content: genes co-expressed with the factor in samples of this tissue

Co-expressed genes (300):
EVA1B, RNASEK-C17orf49, JUND, AC234582.2, CTC-260F20.3, HOXC12, ZNF579, SSBP4, SH3BP2, RPL36A-HNRNPH2, ABHD17A, IER5, SLC5A2, MTA1, SLC22A17, RP11-691N7.6, LRRC24, PARP4P2, PLEKHH3, AGRN, CHKB-CPT1B, TGFBR3L, EIF3CL, ZNF444, ZNRF2P1,
CTU1, CDC42EP5, OBSCN, MEX3D, APBA3, TMEM259, FZD2, SNX22, ZFPM1, NKX6-2, HIF3A, TRIP10, ZNF865, STK11, MIR1915HG, IQCJ-SCHIP1, CBARP, ANKRD13D, TRNP1, TRABD, CITED4, TIGD5, NIPAL4, CHST2, TLNRD1,
OGFR, ING5, GRAMD1A, RP11-329A14.1, CTD-2576F9.1, LEMD2, CSNK1G2, ARID3A, EXD3, SPSB3, CAPN10, PRR5, CEBPB, C8orf82, TNIP2, GRIN3B, ZNF775, MIB2, BBC3, HIC1, SSPOP, DUS1L, AMN, ZNF497, COL7A1,
CCDC71L, CCDC102A, PNMA8B, SALL1, RP11-578F21.10, PGS1, BCRP1, DEF6, OBSL1, AGAP3, BICRA, ISL1, CTBP1, RP11-1035H13.3, HAGHL, CPT1B, SCARF2, MAMDC2, DNM1, ANTKMT, MYPOP, ARAP3, ADGRA2, PRICKLE4, SLC2A4RG,
ANO4, ARRDC1, PPP1R35, COL27A1, BMF, HOXD10, COL18A1, METRN, HOXD11, SBNO2, FBRSL1, SLC25A6P2, FBN2, PAX3, AEBP1, GSTT2, DACT3, ZNF316, TRIM56, SERPINH1P1, SOCS1, PCDH8P1, TFAP2A, CSPG4P5, SOX12,
PLA2G4B, ARMC12, TOR4A, CLASRP, WASH7P, SIX5, EEF1A1P4, SLC26A6, CTC-360G5.8, HOXD13, RPL3P2, CHST7, RABAC1, TERT, SCRIB, LYPD3, ARHGEF25, PBX2, PLCD3, PPP1R12C, TRHDE, NME3, WHAMM, XPC, ZNF580,
HEXD, ADAMTS7P1, HDAC7, ZNF536, SLC75A1, RP11-101E3.5, IP6K3, TBX3, HSPB3, IRF2BPL, RP13-88F20.1, ZFTRAF1, DRD4, DMWD, TRIP6, REXO1, SPEG, ACSS1, SIRPAP1, UBALD1, ZNF358, A1BG, IER5L, GPAA1P2, MKNK2,
RP11-420H19.3, FIZ1, AC234582.1, AVIL, SNX19P2, ITM2C, TYMP, PPARG, RASL10B, CTD-2545G14.7, TTC36, PTGIR, FBXW5, ADA2, EHMT1, CROCCP1, CTD-2410N18.5, FOXF1, INAFM1, SPRY1, NECTIN2, TMEM238, CDK10, PRELID3A, CST3,
AC018738.2, OBSCN-AS1, MAPK12, ATP5F1EP2, PLD3, TNFSF13B, AC098831.4, CTD-2086L14.1, PGGHG, WRNIP1, ACVRL1, ADCK5, UBE2J2, ZNF703, RASSF4, CEL, PCDH8, RP11-169K16.8, GYPC, IL32, STK24P1, ZSWIM4, GJD3, PAPLN, RNF44,
SAFB2, CRABP2, YJU2B, CNN2P1, KIFC2, RP11-461G12.2, GRIN2D, SSTR1, FBLN5, HECW1, AC009065.1, SNCG, CTSC, SHFL, PRKG2, DLG4, PSG9, DMRT2, ISL2, BLOC1S4, SAP25, LDB1, PSG10P, EVA1C, MEIS3,
PNMT, PER1, TBX4, POLR3E, DENND10P1, ZCCHC3, ZNF467, FBXL12, TRMT2A, PCED1A, ANKRD9, LRFN4, CEBPD, S1PR2, RPL13P2, SKOR2, TTYH3, FBXO2, PLIN4, HSPB1, ZBTB16, TSPOAP1, RAD51L3-RFFL, GPSM1, CACTIN,
TBX5, FAM229A, STRA6, GLRXP3, HOMER3, TMUB2, WASH6P, PDCD7, PIM3, DKK1, CNNM1, NYNRIN, NELFA, USF2, TLE5, CTA-351J1.1, OLFM4, TMUB1, EEF1A1P12, CAPN15, EIF4BP2, WNK4, SLC12A9, CLDN7, CTD-2192J16.22
